Disease: Chronic Lung Allograft Dysfunction
Species: Rattus norvegicus
Database: Rat Genome Database disease ontology annotations
Description: Chronic and progressive loss of function in a transplanted lung. It involves a persistent decline in FEV1 (Forced expiratory volume in 1 second) of more than 20%, independent of the type of pulmonary function defect.
Identifier: DOID:9007461
Synonyms: CLAD
Parent terms: is a Chronic Allograft Dysfunction; is a Lung Reperfusion Injury
Evidence codes: IEP expression pattern; ISO sequence orthology

Genes annotated directly (2):
- Epas1 (endothelial PAS domain protein 1): IEP PMID:22305384
- Glcci1 (glucocorticoid induced 1): disease progression, ISO PMID:30229311
